Set: Cpp(WBbt:0006416)
Species: Caenorhabditis elegans
Database: WormEnrichr library Anatomic Associations WormBase 2018
Set type: genes associated with an anatomical structure

Genes (11):
- plp-1 (Transcriptional activator plp-1)
- sdz-4 (F-box domain-containing protein)
- mrg-1 (Mortality factor related protein 1)
- unc-40 (Netrin receptor unc-40)
- scc-1 (Sister chromatid cohesion protein 1)
- sdz-33 (F-box associated domain-containing protein sdz-33)
- sun-1 (Sun domain-containing protein 1)
- sdz-36 (SKN-1 Dependent Zygotic transcript)
- mes-3 (Polycomb protein mes-3)
- nhr-2 (Nuclear hormone receptor family member nhr-2)
- inx-3 (Innexin-3)
